# PMC5955399-oncotarget-09-23274-s008.xlsx-down In 0Bv0A-LEF1 Transcription Factor Binding Site P 9 2E-3

Organism: Homo sapiens
Source: Enrichr library Rummagene signatures
Set type: gene sets mined from supplementary tables of open-access papers
Resource: https://rummagene.com/

Labelled down (73):
- ABI1 (abl interactor 1)
- ACTB (actin beta)
- AKAP9 (A-kinase anchoring protein 9)
- ANKRD12 (ankyrin repeat domain 12)
- ARRDC3 (arrestin domain containing 3)
- BAZ1A (bromodomain adjacent to zinc finger domain 1A)
- BBX (BBX high mobility group box domain containing)
- BTN2A1 (butyrophilin subfamily 2 member A1)
- BTN2A2 (butyrophilin subfamily 2 member A2)
- BTN2A3P (butyrophilin subfamily 2 member A3, pseudogene)
- CCNG2 (cyclin G2)
- CENPF (centromere protein F)
- CHD2 (chromodomain helicase DNA binding protein 2)
- CKAP4 (cytoskeleton associated protein 4)
- CYP1B1 (cytochrome P450 family 1 subfamily B member 1)
- DDX5 (DEAD-box helicase 5)
- DHX40 (DEAH-box helicase 40)
- DNAJA1 (DnaJ heat shock protein family (Hsp40) member A1)
- DPYSL2 (dihydropyrimidinase like 2)
- EEF1A1 (eukaryotic translation elongation factor 1 alpha 1)
- EEF1A1P5 (eukaryotic translation elongation factor 1 alpha 1 pseudogene 5)
- ELK3 (ETS transcription factor ELK3)
- EPS8 (EGFR pathway substrate 8, signaling adaptor)
- GANAB (glucosidase II alpha subunit)
- GOLM1 (golgi membrane protein 1)
- H1-0 (H1.0 linker histone)
- HECTD1 (HECT domain E3 ubiquitin protein ligase 1)
- HMGB1 (high mobility group box 1)
- HMGN5 (high mobility group nucleosome binding domain 5)
- HNRNPC (heterogeneous nuclear ribonucleoprotein C)
- HNRNPCL1 (heterogeneous nuclear ribonucleoprotein C like 1)
- HNRNPCL2 (heterogeneous nuclear ribonucleoprotein C like 2)
- HNRNPCL4 (heterogeneous nuclear ribonucleoprotein C like 4)
- HOOK3 (hook microtubule tethering protein 3)
- HSPH1 (heat shock protein family H (Hsp110) member 1)
- KTN1 (kinectin 1)
- LDB2 (LIM domain binding 2)
- LRP5 (LDL receptor related protein 5)
- MAP4K4 (mitogen-activated protein kinase kinase kinase kinase 4)
- MLLT6 (MLLT6, PHD finger containing)
- MMP14 (matrix metallopeptidase 14)
- MORF4L2 (mortality factor 4 like 2)
- NARF (nuclear prelamin A recognition factor)
- NPEPPS (aminopeptidase puromycin sensitive)
- NR2F2 (nuclear receptor subfamily 2 group F member 2)
- NSD3 (nuclear receptor binding SET domain protein 3)
- OSBPL2 (oxysterol binding protein like 2)
- PBRM1 (polybromo 1)
- PDCD4 (programmed cell death 4)
- PIK3R1 (phosphoinositide-3-kinase regulatory subunit 1)
- PPP1CB (protein phosphatase 1 catalytic subunit beta)
- PTMA (prothymosin alpha)
- PTMS (parathymosin)
- PTPN12 (protein tyrosine phosphatase non-receptor type 12)
- RBPJ (recombination signal binding protein for immunoglobulin kappa J region)
- SCD (stearoyl-CoA desaturase)
- SEC63 (SEC63 protein translocation regulator)
- SKIL (SKI like proto-oncogene)
- SLC35B1 (solute carrier family 35 member B1)
- SMARCA1 (SNF2 related chromatin remodeling ATPase 1)
- SMARCC1 (SWI/SNF related BAF chromatin remodeling complex subunit C1)
- STC1 (stanniocalcin 1)
- STIM2 (stromal interaction molecule 2)
- SYNCRIP (synaptotagmin binding cytoplasmic RNA interacting protein)
- TAF1 (TATA-box binding protein associated factor 1)
- TAF1L (TATA-box binding protein associated factor 1 like)
- TIA1 (TIA1 cytotoxic granule associated RNA binding protein)
- TLK2 (tousled like kinase 2)
- TOP1 (DNA topoisomerase I)
- UBTF (upstream binding transcription factor)
- USO1 (USO1 vesicle transport factor)
- WFDC2 (WAP four-disulfide core domain 2)
- YWHAZ (tyrosine 3-monooxygenase/tryptophan 5-monooxygenase activation protein zeta)

Study: PMC5955399
